Set: Dexamethasone
Species: Homo sapiens
Database: Enrichr library IDG Drug Targets 2022
Set type: protein targets of a drug or compound
Resource: https://drugcentral.org/

Genes (10):
- ANXA1 (annexin A1)
- AR (androgen receptor)
- FABP1 (fatty acid binding protein 1)
- IL4 (interleukin 4)
- IL5 (interleukin 5)
- NR1I2 (nuclear receptor subfamily 1 group I member 2)
- NR3C1 (nuclear receptor subfamily 3 group C member 1)
- NR3C2 (nuclear receptor subfamily 3 group C member 2)
- PGR (progesterone receptor)
- PTGS2 (prostaglandin-endoperoxide synthase 2)
